Gene set: 4 iron, 4 sulfur cluster binding (GO:0051539)
Species: Danio rerio
Database: FishEnrichr library GO Molecular Function 2018
Set type: genes annotated to a Gene Ontology molecular function

Genes (13):
aco2, cdk5rap1, ciao3, etfdh, exo5, isca2, iscub, narf, ndufs1, nfu1, nubpl, sdhb, zgc:110319
